Organism: Caenorhabditis elegans
Source: WormBase development annotations

Genes expressed at this stage: WBPaper00040986 (56):
- glp-1 (glp-1/Notch intracellular domain)
- moe-3 (CCCH-type zinc finger protein moe-3)
- nhr-69 (Nuclear hormone receptor family member nhr-69)
- gadr-1 (pseudo)
- alr-1 (Homeobox ARX homolog alr-1)
- fkh-4 (Forkhead box protein fkh-4)
- egl-5 (Homeobox protein egl-5)
- ges-1 (Gut esterase 1)
- die-1 (C2H2-type domain-containing protein)
- nhr-49 (NR LBD domain-containing protein;Nuclear hormone receptor family member nhr-49)
- F21D5.9 (C2H2-type domain-containing protein)
- sdz-28 (BTB domain-containing protein)
- ceh-6 (Homeobox protein ceh-6)
- lin-26 (Transcription factor lin-26)
- eor-1 (C2H2-type domain-containing protein;Zinc finger protein)
- dsl-1 (Delta-like protein dsl-1)
- nhr-171 (Nuclear receptor domain-containing protein)
- saeg-2 (Suppressor of activated egl-4 protein 2)
- ttx-3 (LIM/homeobox protein ttx-3)
- sup-37 (C2H2-type domain-containing protein)
- lin-39 (Homeobox protein lin-39)
- madf-10 (MADF domain-containing protein)
- elt-1 (GATA-type domain-containing protein;Transcription factor elt-1)
- attf-4 (AT hook-containing protein attf-4)
- cdc-5L (Cell division cycle 5-like protein)
- rad-54.L2 (Helicase ARIP4;Helicase ATP-binding domain-containing protein)
- zip-8 (bZIP transcription factor 8)
- ama-1 (DNA-directed RNA polymerase II subunit RPB1)
- ceh-43 (Homeobox domain-containing protein;Homeobox protein ceh-43)
- dhhc-10 (Palmitoyltransferase)
- tps-2 (Alpha,alpha-trehalose-phosphate synthase;Trehalose-6-phosphate phosphatase C-terminal domain-containing protein)
- swsn-7 (ARID domain-containing protein;SWI/SNF chromatin remodeling complex subunit swsn-7)
- egl-27 (Egg-laying defective protein 27;GATA-type domain-containing protein)
- unc-130 (Forkhead box protein unc-130)
- mab-5 (Homeobox protein mab-5)
- pgp-3 (Multidrug resistance protein pgp-3)
- C50F7.5 (Basic proline-rich protein)
- elt-6 (Transcription factor elt-6)
- nhr-23 (Nuclear hormone receptor family member nhr-23)
- ceh-41 (Homeobox domain-containing protein)
- nhr-25 (Nuclear hormone receptor family member nhr-25)
- pha-4 (Defective pharyngeal development protein 4)
- pal-1 (Homeobox protein pal-1)
- nhr-68 (NR LBD domain-containing protein;Nuclear hormone receptor family member nhr-68)
- cep-1 (Transcription factor cep-1)
- R144.3 (C2H2-type domain-containing protein)
- mnm-2 (Zinc finger protein mnm-2)
- ceh-21 (Homeobox protein ceh-21)
- myrf-2 (Myelin regulatory factor homolog 2, N-terminal)
- lsy-27 (Zinc finger protein lsy-27)
- nfyb-1 (Nuclear transcription factor Y subunit nfyb-1)
- C25D7.10 (TPT domain-containing protein)
- tbx-8 (T-box transcription factor tbx-8)
- rbm-26 (C3H1-type domain-containing protein;RRM domain-containing protein)
- ceh-16 (Homeobox protein engrailed-like ceh-16)
- cnd-1 (Neurogenic differentiation factor 1)

Life stage: 404 min post first-cleavage Ce
The time period encompassing the 404th minute post first cleavage at 20 Centigrade with respect to Sulston's lineage tree.
Identifier: WBls:0000515
Parent terms: is a occurrent; is a C. elegans life stage occurring during comma embryo; part of comma embryo Ce
